Gene group: IFT-B2 complex (IFT)
Species: Homo sapiens
Database: HGNC gene groups
Description: Thought to be peripheral components of the IFT-B complex, IFT172, 80, 57, 54, and 20 form a stable sub-complex (IFT-B2). IFT-B2 interacts with tubulin/microtubules and connects them to the core IFT-B1 complex through interaction with IFT88/52. References: PMID:26980730, PMID:26912722.
Identifier: HGNC group 1981
Parent terms: subgroup of IFT-B complex

Members (6):
- IFT172 (intraflagellar transport 172)
- IFT20 (intraflagellar transport 20)
- IFT38 (intraflagellar transport 38)
- IFT54 (intraflagellar transport 54)
- IFT57 (intraflagellar transport 57)
- IFT80 (intraflagellar transport 80)
